microRNA set: PRRG1
Species: Homo sapiens
Database: miEAA, NPInter mature

microRNAs (100):
- hsa-miR-212-3p
- hsa-miR-629-3p
- hsa-miR-96-3p
- hsa-miR-135b-3p
- hsa-miR-20b-3p
- hsa-miR-4307
- hsa-miR-30e-3p
- hsa-miR-660-5p
- hsa-miR-372-3p
- hsa-miR-373-3p
- hsa-miR-135a-5p
- hsa-miR-106b-3p
- hsa-miR-15b-3p
- hsa-miR-101-3p
- hsa-miR-3163
- hsa-miR-26b-3p
- hsa-miR-138-2-3p
- hsa-miR-656-3p
- hsa-miR-590-3p
- hsa-miR-132-3p
- hsa-miR-573
- hsa-miR-935
- hsa-miR-582-3p
- hsa-miR-200b-3p
- hsa-miR-30a-3p
- hsa-miR-148a-3p
- hsa-miR-106a-3p
- hsa-miR-1207-3p
- hsa-miR-553
- hsa-miR-551b-3p
- hsa-miR-93-3p
- hsa-miR-767-3p
- hsa-miR-181a-2-3p
- hsa-miR-3190-5p
- hsa-miR-3119
- hsa-miR-302b-3p
- hsa-miR-500a-3p
- hsa-miR-1301-3p
- hsa-miR-222-3p
- hsa-miR-30d-3p
- hsa-miR-450b-3p
- hsa-miR-302c-3p
- hsa-miR-27a-3p
- hsa-miR-603
- hsa-miR-520c-3p
- hsa-miR-595
- hsa-miR-520a-3p
- hsa-miR-586
- hsa-miR-4323
- hsa-miR-21-3p
- hsa-miR-892a
- hsa-miR-616-3p
- hsa-miR-144-3p
- hsa-miR-520b-3p
- hsa-miR-374a-3p
- hsa-miR-499a-3p
- hsa-miR-9-3p
- hsa-miR-26a-2-3p
- hsa-miR-520d-3p
- hsa-miR-139-3p
- hsa-miR-548k
- hsa-miR-624-3p
- hsa-miR-432-3p
- hsa-miR-1178-3p
- hsa-miR-302a-3p
- hsa-miR-504-5p
- hsa-miR-7-2-3p
- hsa-miR-30b-3p
- hsa-miR-302e
- hsa-miR-567
- hsa-miR-885-3p
- hsa-miR-342-3p
- hsa-miR-30c-1-3p
- hsa-miR-27b-3p
- hsa-miR-539-5p
- hsa-miR-526b-3p
- hsa-miR-190a-5p
- hsa-miR-137-3p
- hsa-miR-520e-3p
- hsa-miR-374b-3p
- hsa-miR-17-3p
- hsa-miR-548v
- hsa-miR-3156-5p
- hsa-miR-22-3p
- hsa-miR-548c-3p
- hsa-miR-1271-5p
- hsa-miR-190b-5p
- hsa-miR-4330
- hsa-miR-147a
- hsa-miR-140-3p
- hsa-miR-200a-3p
- hsa-miR-486-3p
- hsa-miR-758-3p
- hsa-miR-302d-3p
- hsa-miR-20a-3p
- hsa-miR-4264
- hsa-miR-491-3p
- hsa-miR-28-3p
- hsa-miR-142-3p
- hsa-miR-519d-3p
